microRNA set: phosphorylase kinase activity (GO:0004689)
Species: Homo sapiens
Database: miEAA, GO Annotations indirect mature

microRNAs (69):
hsa-let-7b-3p, hsa-miR-7162-3p, hsa-miR-497-5p, hsa-miR-6742-3p, hsa-let-7e-5p, hsa-miR-103a-3p, hsa-miR-5571-5p, hsa-miR-4649-3p, hsa-miR-107, hsa-miR-6783-3p, hsa-let-7b-5p, hsa-miR-195-5p, hsa-miR-511-3p, hsa-miR-4524a-5p, hsa-miR-1185-1-3p, hsa-miR-1276, hsa-miR-4789-3p, hsa-miR-26b-5p, hsa-miR-646, hsa-miR-4284, hsa-miR-8485, hsa-miR-3941, hsa-miR-939-3p, hsa-miR-1228-3p, hsa-miR-138-5p,
hsa-miR-4646-5p, hsa-miR-503-5p, hsa-miR-342-3p, hsa-miR-6716-5p, hsa-miR-4789-5p, hsa-miR-122-5p, hsa-miR-6852-5p, hsa-miR-98-3p, hsa-miR-362-3p, hsa-miR-1272, hsa-let-7a-3p, hsa-miR-149-5p, hsa-miR-25-3p, hsa-let-7f-1-3p, hsa-miR-603, hsa-miR-1303, hsa-miR-204-3p, hsa-miR-3200-5p, hsa-miR-576-5p, hsa-miR-302c-5p, hsa-miR-32-3p, hsa-miR-4524b-5p, hsa-miR-98-5p, hsa-miR-4668-5p, hsa-let-7f-2-3p,
hsa-miR-15b-5p, hsa-miR-15a-5p, hsa-miR-424-5p, hsa-miR-1185-2-3p, hsa-miR-484, hsa-miR-4311, hsa-miR-769-3p, hsa-miR-3613-3p, hsa-miR-421, hsa-miR-4719, hsa-miR-127-5p, hsa-miR-16-5p, hsa-miR-1343-3p, hsa-miR-6821-5p, hsa-miR-6838-5p, hsa-miR-4735-5p, hsa-miR-615-3p, hsa-miR-329-3p, hsa-miR-632
